GO term: cell redox homeostasis
Species: Schizosaccharomyces pombe
Database: Gene Ontology annotations
Description: Any process that maintains the redox environment of a cell or compartment within a cell.
Identifier: GO:0045454
Parent terms: is a cellular homeostasis
Aspect: biological process
Evidence codes: IBA biological aspect of ancestor; IC inferred by curator; IEA electronic annotation; IGI genetic interaction; IMP mutant phenotype

Genes annotated directly (11):
- tpx1 (thioredoxin peroxidase Tpx1): involved in, IMP PMID:17409354; IMP PMID:24521463; IBA
- sod1 (superoxide dismutase Sod1): involved in, IMP PMID:17409354
- trx1 (thioredoxin Trx1): involved in, IMP PMID:18162174; IMP PMID:22245228; IBA; IEA
- bcp1 (thioredoxin peroxidase): involved in, IBA
- sco1 (copper chaperone Sco1): involved in, IEA
- trx2 (thioredoxin Trx2): involved in, IGI with pgr1 PMID:16950927; IMP PMID:18162174; IBA
- gpx1 (H2O2 scavenger glutathione peroxidase Gpx1): involved in, IMP PMID:18162174
- pgr1 (glutathione reductase Pgr1;glutathione-disulfide reductase Pgr1): involved in, IMP PMID:16950927; IEA; IBA
- pmp20 (thioredoxin-related chaperone Pmp20): involved in, IBA
- trr1 (thioredoxin reductase Trr1): involved in, IBA
- SPOM_SPAC1F12.10C (NADPH-hemoprotein reductase): involved in, IC
